Relations of Homo sapiens DDR1-DT in curated interaction databases, through Pathway Commons

DDR1-DT interacts with APEX1 (BioGRID) [PMID 28986522].